Set: GOBP_REGULATION_OF_LONG_TERM_SYNAPTIC_DEPRESSION
Species: Mus musculus
Database: MSigDB 2026.2.Mm, GO biological process
Description: regulation of long-term synaptic depression
Exact source: GO:1900452

Members (29):
Gria2 Nr3c1 Ntrk2 Kcnb1 Grid2 Mapt Cbln1 Iqsec2 Bcl2l1 Adcy8 Dgki Sorcs3 Adora1 Arc Calm1 Lrrc7 Shank3 Calm2 Grm5 Ager Ppp1r9a Grin2b Fmr1 App Stau2
Gnal Calm3 Pirb Cnr1
